Structure: common oviduct
Species: Drosophila melanogaster
Database: Alliance of Genome Resources curated wild-type expression
Description: Epithelial tube that connects the lateral oviducts to the uterus (Heifetz et al., 2000; Adams and Wolfner, 2007; Kapelnikov et al., 2008; Heifetz et al., 2014; McQueen et al., 2022). It is lined with a chitinous intima, and surrounded by circular muscles (McQueen et al., 2022).
Identifier: FBbt:00004913
Synonyms: main oviduct
Parent terms: is a epithelial tube; is a female-specific anatomical entity; part of oviduct
Child terms with annotated genes: common oviduct circular muscle cell (7)

Genes expressed here (3):
- dsx (doublesex): (adult stage, in situ reporter) PMID:20454565
- Oamb (Octopamine receptor in mushroom bodies): (adult stage, immunohistochemistry) PMID:19262750; (adult stage, in situ reporter) PMID:35880044; 1 more
- SPR (Sex peptide receptor): (adult stage, immunohistochemistry) PMID:18066048; (adult stage, immunohistochemistry) PMID:22658598

Further genes annotated to more specific terms (7):
Ilk, Hsp60C, Zasp52, sls, Zasp66, Mef2, bt
